Disease: neurilemmoma
Species: Danio rerio
Database: Alliance of Genome Resources disease annotations
Description: A neuroma that is characterized as a benign nerve sheath tumor that is composed of Schwann cells.
Identifier: DOID:3192
Synonyms: benign neurilemmoma; MPNST; neurilemmomas; neurilemmosarcoma; neurilemoma; neurinoma
Parent terms: is a cell type benign neoplasm; is a neuroma
Child terms with annotated genes: acoustic neuroma (18); schwannomatosis (8); peripheral nerve schwannoma (2)
Evidence codes: IEA electronic annotation

Associated genes (12):
- atad5a (ATPase family AAA domain containing 5a): marker via orthology, IEA based on ATAD5 (Hsa)
- atad5b (ATPase family AAA domain containing 5b): marker via orthology, IEA based on ATAD5 (Hsa)
- cdkn2 (cyclin dependent kinase inhibitor 2): implicated via orthology, IEA based on CDKN2A (Hsa)
- kdr (kinase insert domain receptor (a type III receptor tyrosine kinase)): marker via orthology, IEA based on KDR (Hsa)
- lztr1 (leucine zipper like post translational regulator 1): implicated via orthology, IEA based on LZTR1 (Hsa)
- nf2a (NF2, moesin-ezrin-radixin like (MERLIN) tumor suppressor a): implicated via orthology, IEA based on NF2 (Hsa)
- nf2b (NF2, moesin-ezrin-radixin like (MERLIN) tumor suppressor b): implicated via orthology, IEA based on NF2 (Hsa)
- pecam1a (platelet and endothelial cell adhesion molecule 1a): marker via orthology, IEA based on PECAM1 (Hsa)
- pecam1b (platelet and endothelial cell adhesion molecule 1b): marker via orthology, IEA based on PECAM1 (Hsa)
- serpine1 (serpin peptidase inhibitor, clade E (nexin, plasminogen activator inhibitor type 1), member 1): marker via orthology, IEA based on SERPINE1 (Hsa)
- six1a (SIX homeobox 1a): marker via orthology, IEA based on SIX1 (Hsa)
- six1b (SIX homeobox 1b): marker via orthology, IEA based on SIX1 (Hsa)

Further genes annotated to more specific terms (19):
- cav1 (caveolin 1)
- vegfab (vascular endothelial growth factor Ab)
- fgfr1a (fibroblast growth factor receptor 1a)
- igf1 (insulin like growth factor 1)
- fgfr1b (fibroblast growth factor receptor 1b)
- tp53 (tumor protein p53)
- gdnfb (glial cell derived neurotrophic factor b)
- cyp2y3 (cytochrome P450, family 2, subfamily Y, polypeptide 3)
- kdm4b (lysine demethylase 4B)
- ercc2 (ERCC excision repair 2, TFIIH core complex helicase subunit)
- si:zfos-411a11.2 (si:zfos-411a11.2)
- cdkn1a (cyclin dependent kinase inhibitor 1A)
- coq6 (coenzyme Q6 monooxygenase)
- bdnf (brain derived neurotrophic factor)
- igfbp3 (insulin like growth factor binding protein 3)
- gdnfa (glial cell derived neurotrophic factor a)
- vegfaa (vascular endothelial growth factor Aa)
- smarcb1b (SWI/SNF related BAF chromatin remodeling complex subunit B1b)
- smarcb1a (SWI/SNF related BAF chromatin remodeling complex subunit B1a)
